# ASCL1 (achaete-scute family bHLH transcription factor 1)

Organism: Homo sapiens
Source: RegNetwork

Targets (14):
ASCL1, BMP2, CHRNA3, CHRNA5, CHRNB4, DKK1, EP300, IGF2, MEF2A, NEUROG2, PCSK6, TCF4, TPH1, UBQLN1
